regulation of CD8-positive, alpha-beta T cell activation
Canis lupus familiaris, Gene Ontology annotations

Any process that modulates the frequency, rate or extent of CD8-positive, alpha-beta T cell activation.

Identifier: GO:2001185
Parent terms: is a regulation of alpha-beta T cell activation
Regulates: regulates CD8-positive, alpha-beta T cell activation
Child terms with annotated genes: regulation of CD8-positive, alpha-beta T cell differentiation (1); regulation of CD8-positive, alpha-beta T cell proliferation (4); negative regulation of CD8-positive, alpha-beta T cell activation (3); positive regulation of CD8-positive, alpha-beta T cell activation (1)
Aspect: biological process
Evidence codes: IEA electronic annotation

Genes annotated directly (1):
- CRTAM (cytotoxic and regulatory T cell molecule): involved in, IEA

Further genes annotated to more specific terms (6):
DAPL1 IRF1 MAPK8IP1 PTPN22 VSIR ZBTB7B
